Organism: Homo sapiens
Source: Enrichr library GTEx Tissues V8 2023
Set type: genes expressed above or below average in a tissue or tissue sample
Resource: https://gtexportal.org/home/

Up-regulated or higher (100):
ACKR5, BANK1, BLK, BTN3A1, BTN3A2, BTN3A3, C1QA, C1QB, C1QC, CABP4, CCL14, CCL24, CCM2L, CCR5, CD163L1, CD19, CD1C, CD22, CD5L, CD72, CD79B, CD84, CD8A, CDCP2, CERKL,
CNR2, CR2, CRIPTO, CSF1R, CXCL13, CXCR5, CXCR6, DNASE1L3, EXOC3L1, FAM9C, FCMR, FCRL1, FCRL2, FCRL3, FGD2, FHOD1, FLI1, GAB3, GDPD2, GDPD5, GPR171, GRAP, HLA-DOB, HLA-F, HYAL1,
HYAL2, IL10RA, IL24, IRF8, ITGAD, KLRC4, KLRK1, LILRA4, LILRB5, LRTM1, MPEG1, MS4A1, MS4A7, NLRC3, NOS3, NOX5, NPY1R, NR5A1, NTN4, OR2AJ1, OR5AK2, OR9G4, P2RX5, P2RY6, PARP15,
PATL2, PITPNM3, PSTPIP2, RENBP, SCML4, SCN11A, SEMA3D, SLC38A11, SLC9A5, SP140L, SPIC, STAB1, STAB2, TIGIT, TLX1, TMC8, TMEM26, TNFRSF13C, TRAPPC3L, TTC24, TXK, UBASH3A, VCAM1, ZNF80, ZNF831

Gene list: Spleen Female 60-69
